Organism: Bradyrhizobium diazoefficiens USDA 110
Source: iModulonDB, dataset modulome
Method: independent component analysis of an RNA expression compendium
Expression variance explained: 0.71%

Member genes:
- bll4833
- blr4182
- blr2036
- bll5476
- blr6210
- bsl4167
- blr7102
- bsl1473
- bsl5891
- bll6633
- blr3770
- bll2109
- bll2087
- bll5477
- bll4130
- blr2614
- bsl6653
- blr2501
- blr1783
- blr3161
- bll0904
- bll3768
- blr1515
- bll5478
- bll2158
- blr5693
- blr1516
- blr2450
- blr5730
- bll3759
- blr6267
- blr0262
- bll6262
- bll4725
- blr5556
- blr7780
- blr6918
- bll2678
- blr4238
- bll1285
- bll5806
- bll5807
- blr3771
- bll3753
- blr7905
- blr3769
- bll5480
- bsl2596
- blr1575
- bll7938
- blr3168
- bsl5479
- bll0535
- bll4201
- bll0818
- bll7952
- bll3363
- blr1429
- bll1322
- bsr1514
- blr6961
- bll0246
- blr3162
- bll6513
- blr3166
- bll6890
- bll7969
- blr3167
- blr7589
- bll2268

iModulon: Glyoxylate iModulon
Regulator: Glyoxylate
Function: Glyoxylate and dicarboxylate metabolism
Category: Carbon
